Organism: Danio rerio
Source: Alliance of Genome Resources disease annotations
Evidence codes: IEA electronic annotation

Associated genes (1):
- ass1 (argininosuccinate synthase 1): implicated via orthology, IEA based on ASS1 (Hsa)

Disease: classic citrullinemia
A citrullinemia that has material basis in homozygous or compound heterozygous mutation in the ASS1 gene, which encodes argininosuccinate synthetase, on chromosome 9q34.
Identifier: DOID:0070340
Synonyms: argininosuccinate synthase deficiency disease; argininosuccinate synthetase deficiencies; Argininosuccinate Synthetase Deficiency; ASS1-RELATED DISORDER; ASS deficiencies; ASS Deficiency
Parent terms: is a citrullinemia
